ITGAV (Homo sapiens): relations recorded in curated interaction databases

ITGAV interacts with ADAM15 (HPRD) [PMID 11882657]; ADAM17 (IntAct) [PMID 30455686]; ADAM23 (HPRD) [PMID 10749942]; ADAM9 (BioGRID/HPRD) [PMID 11162558, 15361064, 16373656]; AGMAT (IntAct/BioGRID) [PMID 27173435]; ANGPT2 (BioGRID) [PMID 16424009]; ANGPTL3 (IntAct) [PMID 11877390]; ATP2A1 (BioGRID) [PMID 34079125]; AUP1 (BioGRID/HPRD) [PMID 12042322]; AZGP1 (HPRD) [PMID 9813179]; B3GNT2 (IntAct/BioGRID) [PMID 28514442]; B3GNT3 (BioGRID) [PMID 33961781]; BCAR1 (BioGRID) [PMID 16600665]; BRICD5 (BioGRID) [PMID 33961781]; BTNL2 (BioGRID) [PMID 33961781]; C1QA (BioGRID) [PMID 33961781]; C1orf54 (BioGRID) [PMID 33961781]; CANX (BioGRID) [PMID 35271311]; CAV1 (BioGRID) [PMID 34079125]; CBL (BioGRID) [PMID 16600665]; CCN1 (BioGRID/HPRD) [PMID 10821835, 11287419]; CCN3 (BioGRID/HPRD) [PMID 12695522, 12902636]; CD160 (BioGRID) [PMID 33961781]; CD47 (HPRD) [PMID 10037797, 10549293]; CD81 (IntAct) [PMID 32900848].
ITGAV interacts with CDC42 (BioGRID) [PMID 31871319]; CEACAM8 (BioGRID) [PMID 33961781]; CFTR (IntAct) [PMID 31324722]; CLEC12B (BioGRID) [PMID 33961781]; CLEC4F (BioGRID) [PMID 33961781]; COL11A1 (BioGRID) [PMID 19542224]; COL18A1 (BioGRID) [PMID 19542224]; COL4A3 (HPRD) [PMID 12682293]; COL6A1 (BioGRID) [PMID 19542224]; CSF1R (BioGRID) [PMID 16600665]; CST9L (BioGRID) [PMID 33961781]; CUL9 (BioGRID) [PMID 31343991]; CX3CL1 (IntAct) [PMID 24789099]; CXCL12 (BioGRID) [PMID 23381805]; DEFA1 (IntAct/BioGRID) [PMID 28514442, 33961781]; DEFA1B (IntAct/BioGRID) [PMID 28514442, 33961781]; DEFB136 (BioGRID) [PMID 33961781]; DHH (BioGRID) [PMID 33961781]; DPEP2 (IntAct/BioGRID) [PMID 26186194, 28514442, 33961781]; ECEL1 (BioGRID) [PMID 33961781]; EDIL3 (IntAct/BioGRID/HPRD) [PMID 11959660, 28514442]; EGFR (BioGRID) [PMID 35384245]; EP300 (BioGRID) [PMID 23640055]; EPHA2 (IntAct/BioGRID) [PMID 19920174, 23874206]; ERBB2 (BioGRID) [PMID 26222911].
ITGAV interacts with F11R (HPRD) [PMID 12750158]; F2R (HPRD) [PMID 11278329]; FBXO2 (BioGRID) [PMID 33961781]; FBXO6 (BioGRID) [PMID 22268729, 32409323]; FCER2 (HPRD) [PMID 10037797]; FCGR3B (IntAct/BioGRID) [PMID 28514442]; FGG (IntAct) [PMID 24789099]; FN1 (IntAct/DIP/BioGRID/HPRD) [PMID 1694173, 8120056, 12917446, 19738201, 24658351]; FUT8 (IntAct/BioGRID) [PMID 28514442, 33961781]; FYN (HPRD) [PMID 12917446]; GAA (BioGRID) [PMID 33961781]; GGH (IntAct/BioGRID) [PMID 28514442, 33961781]; GSN (HPRD) [PMID 11577104]; ICAM4 (HPRD) [PMID 11435317]; IFNB1 (IntAct) [PMID 29414325]; IGF1R (IntAct/BioGRID) [PMID 35384245]; ILK (BioGRID) [PMID 8538749]; INSL5 (IntAct/BioGRID) [PMID 28514442, 33961781]; INSR (IntAct/BioGRID) [PMID 35384245]; ITGA4 (BioGRID) [PMID 25792870]; ITGB1 (BIND/IntAct/DIP/BioGRID/HPRD) [PMID 1690718, 2138612, 12695522, 16424009, 22178926, 25792870 and 1 more]; ITGB3 (BIND/IntAct/DIP/BioGRID/HPRD) [PMID 2138612, 2478219, 10037797, 10549293, 10749942, 10835423 and 17 more]; ITGB5 (BIND/IntAct/BioGRID/HPRD) [PMID 1694173, 7689573, 10537314, 11162558, 11287419, 11435317 and 5 more]; ITGB6 (BIND/IntAct/DIP/HPRD) [PMID 1532572, 8120056, 8798654, 11821050, 12177807, 12917446 and 4 more]; ITGB8 (BIND/IntAct/HPRD) [PMID 1918072, 11970960, 30061598].
ITGAV interacts with KCNJ2 (IntAct) [PMID 32541000]; KRT3 (BioGRID) [PMID 22939629]; L1CAM (BioGRID/HPRD) [PMID 10871287]; LAMP1 (IntAct/BioGRID) [PMID 29568061]; LCN9 (BioGRID) [PMID 33961781]; LGALS1 (BioGRID) [PMID 33961781]; LGALS3BP (BioGRID) [PMID 24362527]; LRRK1 (IntAct) [PMID 32814053]; LY6G5C (BioGRID) [PMID 33961781]; LY86 (BioGRID) [PMID 33961781]; LYZL2 (IntAct/BioGRID) [PMID 28514442, 33961781]; MAPK1 (BioGRID/HPRD) [PMID 12177807, 23640055]; MAPK3 (BioGRID) [PMID 23640055]; MCAT (BioGRID) [PMID 22939629]; MET (BioGRID) [PMID 28973887]; MFGE8 (BioGRID) [PMID 33961781]; MMP14 (HPRD) [PMID 11741954, 11970960]; MMP2 (BioGRID/HPRD) [PMID 11134507, 22349830, 23254288]; NAAA (IntAct/BioGRID) [PMID 28514442, 33961781]; NCL (BioGRID) [PMID 23161541]; NCOR1 (BioGRID) [PMID 23640055]; NCOR2 (BioGRID) [PMID 23640055]; NCR3 (BioGRID) [PMID 33961781]; NID1 (HPRD) [PMID 9686320]; NTRK1 (BioGRID) [PMID 25921289].
ITGAV interacts with ONECUT1 (BIND) [PMID 14988562]; OTULINL (BioGRID) [PMID 31056421]; P2RY2 (HPRD) [PMID 11331301]; PAK4 (BioGRID/HPRD) [PMID 12356872, 23254288]; PHKA2 (BioGRID) [PMID 16600665]; PLA2G2A (BioGRID) [PMID 18635536]; PLAUR (HPRD) [PMID 10537314]; PLD3 (BioGRID) [PMID 35007762]; PLD4 (BioGRID) [PMID 35007762]; PLP1 (BioGRID/HPRD) [PMID 12196561]; PLPP3 (IntAct/HPRD) [PMID 16099422]; PRG2 (BioGRID) [PMID 33961781]; PRKACA (IntAct) [PMID 32814053]; PSCA (BioGRID) [PMID 33961781]; PSMD12 (BioGRID) [PMID 26344197]; PTCH1 (IntAct/BioGRID) [PMID 28514442, 33961781]; PTK2 (IntAct/BioGRID/HPRD) [PMID 11927607, 12844492, 19889638, 23397142]; PTN (BioGRID) [PMID 19141530]; PTPRZ1 (IntAct/BioGRID) [PMID 19141530, 20639902]; PXN (BioGRID/HPRD) [PMID 11683411, 16600665, 30120307]; RAB7A (BioGRID) [PMID 34432599]; RAC1 (BioGRID) [PMID 31871319]; RAC2 (BioGRID) [PMID 31871319]; RAC3 (BioGRID) [PMID 31871319]; RAD23A (IntAct) [PMID 32814053].
ITGAV interacts with RAF1 (BioGRID) [PMID 36244648]; RHOA (BioGRID) [PMID 31871319]; RHOB (BioGRID) [PMID 31871319]; RHOC (BioGRID) [PMID 31871319]; RHOD (BioGRID) [PMID 31871319]; RHOF (BioGRID) [PMID 31871319]; RHOG (BioGRID) [PMID 31871319]; RHOH (BioGRID) [PMID 31871319]; RHOJ (BioGRID) [PMID 31871319]; RHOQ (BioGRID) [PMID 31871319]; RHOU (BioGRID) [PMID 31871319]; RHOV (BioGRID) [PMID 31871319]; RND1 (BioGRID) [PMID 31871319]; RND2 (BioGRID) [PMID 31871319]; RND3 (BioGRID) [PMID 31871319]; RNF4 (BioGRID) [PMID 29180619]; SERPINH1 (IntAct) [PMID 32814053]; SFTPC (BioGRID) [PMID 33961781]; SHC1 (BioGRID) [PMID 19889638]; SPAG11A (BioGRID) [PMID 33961781]; SPP1 (BioGRID/HPRD) [PMID 7592829, 10835423, 16005200]; ST3GAL1 (IntAct/BioGRID) [PMID 28514442, 33961781]; ST7 (BioGRID) [PMID 29395067]; ST8SIA4 (IntAct/BioGRID) [PMID 28514442, 33961781]; STAT1 (BioGRID) [PMID 23640055].
ITGAV interacts with SUSD4 (IntAct/BioGRID) [PMID 26186194, 28514442, 33961781]; SYVN1 (BioGRID) [PMID 34709754]; TAFAZZIN (IntAct/BioGRID) [PMID 26186194, 28514442, 33961781]; TCTN2 (IntAct/BioGRID) [PMID 28514442]; TGFB1 (IntAct/DIP/HPRD) [PMID 11970960, 21677751]; TGFB3 (IntAct/DIP/HPRD) [PMID 11821050, 25383667]; TGFBR2 (IntAct) [PMID 32814053]; TGM2 (BioGRID) [PMID 19542224]; TGOLN2 (BioGRID) [PMID 35696571]; THBS1 (BIND/BioGRID/HPRD) [PMID 2478219, 14963009, 15700281]; THY1 (HPRD) [PMID 15897908]; TMEM106A (BioGRID) [PMID 33961781]; TMEM106B (BioGRID) [PMID 33545068]; TMEM25 (IntAct/BioGRID) [PMID 28514442, 33961781]; TMPRSS11B (BioGRID) [PMID 34709727]; TMPRSS2 (BioGRID) [PMID 34709727]; TMPRSS4 (BioGRID) [PMID 34709727]; TNFSF13B (IntAct/BioGRID) [PMID 28514442, 33961781]; TRAV20 (BioGRID) [PMID 33961781]; TRIM25 (BioGRID) [PMID 29117863]; TRIM67 (BioGRID) [PMID 36215168]; TUBB3 (HPRD) [PMID 11877390]; UBC (BioGRID) [PMID 28190767]; UBQLN1 (HPRD) [PMID 10549293]; VDAC1 (BioGRID) [PMID 31536960].
ITGAV interacts with VDAC2 (BioGRID) [PMID 31536960]; VDAC3 (BioGRID) [PMID 31536960]; VIRMA (BioGRID) [PMID 29507755]; VTN (IntAct/BioGRID/HPRD) [PMID 1694173, 8120056, 10835423, 888800000866]; VWF (IntAct) [PMID 1694173]; ZRANB1 (BioGRID) [PMID 35944360].
ITGAV is in a complex with ADAM12 (CORUM) [PMID 24006261]; ADAM15 (CORUM) [PMID 11882657]; ADAM23 (CORUM) [PMID 10749942]; ADAM9 (CORUM) [PMID 11162558]; CCN1 (CORUM) [PMID 11287419]; CCN3 (CORUM) [PMID 12902636]; CD47 (CORUM) [PMID 7691831, 10037797]; COL4A3 (CORUM) [PMID 12682293]; EGFR (CORUM) [PMID 15834425]; F11R (CORUM) [PMID 12750158]; FCER2 (CORUM) [PMID 10037797]; FGF1 (CORUM) [PMID 18441324]; GNA12 (CORUM) [PMID 17452627]; ICAM4 (CORUM) [PMID 11435317]; ITGB1 (IntAct/CORUM) [PMID 2138612, 7532190, 12297042, 14681455, 19693543]; ITGB3 (IntAct/CORUM) [PMID 2478219, 7532190, 7691831, 8798654, 9256478, 10037797 and 17 more]; ITGB5 (IntAct/CORUM) [PMID 1694173, 10537314, 11162558, 11287419, 11435317, 12297042 and 3 more]; ITGB6 (IntAct/CORUM) [PMID 8798654, 11821050, 12297042, 14681455, 16005200, 19693543 and 1 more]; ITGB8 (IntAct/CORUM) [PMID 11970960, 12297042, 14681455, 19693543, 30061598]; LAMA4 (CORUM) [PMID 16824487]; MMP14 (CORUM) [PMID 11970960, 24006261]; P2RY2 (CORUM) [PMID 17452627]; PLAUR (CORUM) [PMID 10537314]; PLPP3 (CORUM) [PMID 16099422]; PTK2B (CORUM) [PMID 11683411].
ITGAV is in a complex with PXN (CORUM) [PMID 11683411]; SLC3A2 (CORUM) [PMID 18032696]; SPP1 (CORUM) [PMID 7532190, 9256478, 16005200]; TGFB1 (CORUM) [PMID 11970960]; TGFB3 (CORUM) [PMID 11821050]; THBS1 (CORUM) [PMID 2478219]; VTN (CORUM) [PMID 1694173, 10835423].